Organism: Homo sapiens
Source: Gene Ontology annotations
Aspect: biological process
Evidence codes: IBA biological aspect of ancestor; IDA direct assay; IEA electronic annotation; IMP mutant phenotype; ISS sequence or structural similarity; TAS traceable author statement

Genes annotated directly (20):
- ADAMTS15 (ADAM metallopeptidase with thrombospondin type 1 motif 15): involved in, ISS; IEA
- ADAMTS5 (ADAM metallopeptidase with thrombospondin type 1 motif 5): involved in, TAS; ISS; IEA
- CMA1 (chymase 1): involved in, IDA (occurs in saphenous vein) PMID:27068509
- CTSK (cathepsin K): involved in, TAS; IEA
- CTSS (cathepsin S): involved in, TAS; IEA
- ENG (endoglin): involved in, IMP PMID:18223685
- EXOC8 (exocyst complex component 8): involved in, IMP PMID:24344185
- FLOT1 (flotillin 1): involved in, IMP PMID:21119006
- KIF9 (kinesin family member 9): involved in, IMP PMID:21119006
- KLK4 (kallikrein related peptidase 4): involved in, IBA
- KLK5 (kallikrein related peptidase 5): involved in, IBA
- LAMC1 (laminin subunit gamma 1): involved in, IMP PMID:15159456
- MMP13 (matrix metallopeptidase 13): involved in, IMP PMID:8576151; IMP PMID:9065415; TAS; IEA
- MMP2 (matrix metallopeptidase 2): involved in, TAS PMID:24970228; IDA PMID:9171346; TAS; IEA
- MMP9 (matrix metallopeptidase 9): involved in, IDA PMID:9171346; TAS; IEA
- NOXO1 (NADPH oxidase organizer 1): involved in, IMP PMID:19755710
- PLG (plasminogen): involved in, IDA PMID:14699093
- SH3PXD2B (SH3 and PX domains 2B): involved in, IMP PMID:19755710
- TPSAB1 (tryptase alpha/beta 1): involved in, IDA (occurs in saphenous vein) PMID:27068509
- WASHC1 (WASH complex subunit 1): involved in, IMP PMID:24344185

Genes annotated directly: involved in, TAS (22):
- ADAM10 (ADAM metallopeptidase domain 10)
- ADAM15 (ADAM metallopeptidase domain 15)
- ADAM8 (ADAM metallopeptidase domain 8)
- ADAMTS4 (ADAM metallopeptidase with thrombospondin type 1 motif 4)
- CTSG (cathepsin G)
- CTSV (cathepsin V)
- ELANE (elastase, neutrophil expressed)
- FURIN (furin, paired basic amino acid cleaving enzyme)
- KLK7 (kallikrein related peptidase 7)
- MMP1 (matrix metallopeptidase 1)
- MMP10 (matrix metallopeptidase 10)
- MMP11 (matrix metallopeptidase 11)
- MMP12 (matrix metallopeptidase 12)
- MMP14 (matrix metallopeptidase 14)
- MMP15 (matrix metallopeptidase 15)
- MMP19 (matrix metallopeptidase 19)
- MMP3 (matrix metallopeptidase 3)
- MMP7 (matrix metallopeptidase 7)
- MMP8 (matrix metallopeptidase 8)
- PRSS1 (serine protease 1)
- PRSS2 (serine protease 2)
- TMPRSS6 (transmembrane serine protease 6)

Further genes annotated to more specific terms (1):
- HPN (hepsin)

GO term: extracellular matrix disassembly
A process that results in the breakdown of the extracellular matrix.
Identifier: GO:0022617
Parent terms: is a cellular component disassembly; is a extracellular matrix organization
Child terms with annotated genes: basement membrane disassembly (3); biofilm matrix disassembly (1)
